Transcription factor: Pcgf2 (polycomb group ring finger 2)
Species: Mus musculus
Database: DoRothEA, low-confidence levels D and E
Confidence scale: A (highest, curated) to E (lowest, predicted from motifs or co-expression)

Confidence D, negative mode of regulation (2):
- Zeb1 (zinc finger E-box binding homeobox 1)
- Zeb2 (zinc finger E-box binding homeobox 2)

Confidence D, positive mode of regulation (356):
Abcb1a, Abcb1b, Abcc9, Acadl, Adcyap1, Adgrl2, Adgrv1, Adrb1, Alx1, Alx3, Arx, Asah2, Atf3, Atrnl1, Barhl1, Barhl2, Barx2, Bcl11a, Bhlhe22, Bmi1, Bmp3, Bmpr1b, Bsx, Cacnb2, Cbx8,
Ccdc158, Ccna1, Ccnd2, Ccnjl, Cd38, Cd69, Cdc20b, Cdx2, Celf2, Chd7, Chrm2, Chrm3, Cited1, Clic6, Crybg1, Crym, Ctbs, Cttnbp2, Cxcl11, Cyp26a1, Cyp26b1, Dach1, Dbx1, Dkk2, Dlx1,
Dlx4, Dlx6, Dmrta2, Dock3, Drgx, Dtna, Ebf2, Ebf3, Efna5, Egln3, Elmod1, Emx1, En1, Eomes, Epha3, Epha7, Erbb4, Erg, Esr1, Esrp1, Esrrg, Evx1, Evx2, Eya4, Fam184a,
Fam47e, Fam98b, Fezf1, Fezf2, Flt3, Foxa1, Foxb1, Foxb2, Foxd3, Foxe1, Foxg1, Foxn4, Foxp2, Frmd4b, Fzd3, Gad1, Gas2, Gata3, Gata4, Gata6, Gatm, Gbx1, Gbx2, Gfi1, Gja3,
Glb1l3, Gnal, Gpr160, Greb1, Grhl3, Gria2, Gsc, Gsx2, Hand1, Hand2, Hdac9, Hecw1, Hey2, Hhip, Hlf, Hmx2, Hmx3, Hopx, Hoxa3, Hoxa4, Hoxa5, Hoxa7, Hoxb3, Hoxb6, Hoxb7,
Hoxb8, Hoxc12, Hoxc13, Hoxc4, Hoxc6, Hoxc8, Hoxd13, Hoxd3, Hpgd, Hpse2, Ifna1, Ifna11, Ifna12, Ifna13, Ifna14, Ifna15, Ifna16, Ifna2, Ifna4, Ifna5, Ifna6, Ifna7, Ifna9, Ifnab, Igf2,
Igf2bp1, Igf2bp3, Ikzf3, Irf4, Irf8, Ism1, Kcnh5, Kctd1, Klf14, Krt27, Lamp5, Lbx1, Lef1, Lemd1, Lhx2, Lhx4, Lhx5, Lhx6, Lhx8, Lhx9, Lin28b, Lmo2, Lmo3, Lmx1a, Lonrf2,
Lrfn5, Lrp2, Lysmd2, Mcidas, Mcoln3, Mctp1, Mecom, Meiob, Mertk, Mgat4d, Mier3, Mmp25, Mnx1, Mpp7, Msc, Msx1, Msx2, Mtus2, Myrip, Nav3, Ncoa7, Nefl, Neurod1, Neurod2, Neurog2,
Nfib, Nhlh2, Nlgn1, Npas3, Npbwr1, Npnt, Nr2e1, Nr3c2, Nr5a2, Nrg1, Nrg4, Nrn1, Ntng2, Olig2, Olig3, Onecut2, Ostm1, Otp, Otulinl, Otx1, Otx2, Paqr9, Pax2, Pax5, Pax6,
Pax7, Pax9, Pcdh10, Pcolce2, Pcsk1, Pcsk1n, Pde4d, Pdlim3, Pdx1, Pgr, Pkib, Pla2g7, Plagl1, Plxdc2, Podxl, Pou3f2, Pou4f1, Pou4f2, Pou6f2, Ppp1r14c, Prdm12, Prdm13, Prdm14, Prdm6, Prex2,
Prok2, Prpf31, Prpf8, Ptger4, Pthlh, Ptprg, Ptpro, Ptprz1, Purg, Rad21l, Rassf10, Rax, Rbm20, Rcn1, Rerg, Rfx4, Rho, Rims1, Rnf220, Robo3, Rorb, Rp1, Rspo2, Rsrc1, Rtn1,
Runx3, Satb2, Sbspon, Sema3e, Sema6a, Sfrp2, Shh, Shisa3, Sidt1, Sim2, Six6, Skap1, Skap2, Skor1, Slc10a4, Slc10a4-ps, Slc30a3, Slc32a1, Slc4a10, Slc6a15, Slc6a20a, Slc6a20b, Slc6a4, Slfn8, Slfn9,
Snca, Sntg1, Snx10, Sobp, Sorbs2, Sox17, Sox5, Sox6, Sox9, Sp8, Sp9, Spag6l, Specc1, Sptb, Sptssb, Spx, Sry, St8sia6, Sycp2l, Tafa2, Tal1, Tbc1d30, Tbx18, Tbx20, Tbx4,
Tcf24, Tchh, Tfap2b, Tll1, Tlx1, Tlx3, Tmeff2, Tmem178, Tmem255a, Tnfaip8l3, Tnfrsf11a, Trim36, Trim71, Trmo, Ucp1, Uncx, Vcan, Vgll2, Vsnl1, Vsx1, Wif1, Zdbf2, Zfhx4, Zfp608, Zfpm2,
Zic1, Zic2, Zic4, Zic5, Zpbp2, Zswim5
